Organism: Rattus norvegicus
Source: Gene Ontology annotations
Aspect: molecular function
Evidence codes: IEA electronic annotation; ISO sequence orthology

Genes annotated directly (2):
- Lilrb4 (leukocyte immunoglobulin like receptor B4): enables, ISO
- Ptprb (protein tyrosine phosphatase, receptor type, B): enables, IEA; ISO

GO term: transmembrane receptor protein tyrosine kinase inhibitor activity
Binds to and stops, prevents or reduces the activity of a transmembrane receptor protein tyrosine kinase.
Identifier: GO:0030293
Parent terms: is a protein tyrosine kinase inhibitor activity; is a signaling receptor inhibitor activity
